inward rectifier potassium channel inhibitor activity (GO:0070320)
Mus musculus, miEAA, GO Annotations indirect mature

microRNAs (6):
- mmu-miR-17-5p
- mmu-miR-301b-3p
- mmu-miR-297a-5p
- mmu-miR-340-5p
- mmu-miR-19b-3p
- mmu-miR-203-3p
